Gene list: TG(24:1(15Z)/20:2n6/22:5(7Z,10Z,13Z,16Z,19Z))
Species: Homo sapiens
Database: Harmonizome dataset HMDB Metabolites of Enzymes
Link: http://www.hmdb.ca/metabolites/HMDB52202
Set type: metabolite
Association: protein-metabolite associations by manual literature curation
Measurement: association by literature curation

Genes (34):
MOGAT2 PNLIPRP2 PNLIP APOA5 APOE LIPE MOGAT1 PNLIPRP1 PLB1 MTTP APOA4 DGAT2 LIPC CETP P4HB LIPG CEL APOC3 DGAT1 MGLL LIPF APOB APOA1 CPT1A PNPLA4
CPT2 LPL MOGAT3 CD36 CES1 SLC27A1 PNPLA3 LIPA CPT1B
